Organism: Homo sapiens
Source: miEAA, NPInter mature

microRNAs (4):
- hsa-miR-27b-3p
- hsa-miR-370-3p
- hsa-miR-494-3p
- hsa-miR-93-3p

microRNA set: NKD2
